Organism: Homo sapiens
Source: Harmonizome dataset GO Cellular Component Annotations 2023
Set type: cellular component
Association: gene-cellular component associations from curated gene annotations
Measurement: association by literature curation

Genes (53):
POPDC1, PDE9A, RYR1, POPDC2, DES, SGCG, MLIP, FLNC, AHNAK2, PGM5, ATP1A1, SLC2A5, SYNM, NOS1, AQP4, SLC8A3, SNTA1, PLEC, CAV2, CCDC78, AQP1, SGCZ, CAV3, DAG1, DMD,
AHNAK, ANK3, CIB1, SLC2A1, DTNBP1, ATP1B1, SLC8A2, CAV1, TRIM72, SGCD, RYR3, DYSF, VCL, RYR2, SLC2A4, SMPD4, ALOX12, POPDC3, SCN5A, SYNC, SLC8A1, CACNG1, ANK2, NOS1AP, SGCB,
ITGB1, SSPN, FXYD1

Gene list: sarcolemma
The outer membrane of a muscle cell, consisting of the plasma membrane, a covering basement membrane (about 100 nm thick and sometimes common to more than one fiber), and the associated loose network of collagen fibers. (Gene Ontology, GO_0042383)
Link: http://amigo.geneontology.org/amigo/term/GO:0042383
